Organism: Xenopus tropicalis
Source: Gene Ontology annotations
Aspect: biological process
Evidence codes: IBA biological aspect of ancestor

Genes annotated directly: involved in, IBA (7):
pclo, bsn, nhsl1, dlg1, dlg4, stau1, dlg2

Further genes annotated to more specific terms (17):
- erbin (apurinic/apyrimidinic endodeoxyribonuclease 1)
- grip1 (glutamate receptor interacting protein 1)
- grip2 (glutamate receptor interacting protein 2)
- lrrc1 (leucine rich repeat containing 1)
- lrrc7 (leucine rich repeat containing 7)
- neto1 (neuropilin and tolloid like 1)
- neto2 (neuropilin and tolloid like 2)
- nrxn1 (neurexin 1)
- nrxn2 (neurexin 2)
- nrxn3 (neurexin 3)
- rab11a (RAB11A, member RAS oncogene family)
- rab23 (RAB23, member RAS oncogene family)
- rab27a (RAB27A, member RAS oncogene family)
- rab27b (RAB27B, member RAS oncogene family)
- rab8a (RAB8A, member RAS oncogene family)
- scrib (scribbled planar cell polarity protein)
- stx3 (syntaxin 3)

GO term: protein localization to synapse
Any process in which a protein is transported to, and/or maintained at the synapse, the junction between a nerve fiber of one neuron and another neuron or muscle fiber or glial cell.
Identifier: GO:0035418
Synonyms: protein localisation to synapse
Parent terms: is a protein localization to cell junction
Child terms with annotated genes: protein localization to postsynapse (14); gephyrin clustering involved in postsynaptic density assembly (3)
